cyclic nucleotide biosynthetic process
Saccharomyces cerevisiae S288C, Gene Ontology annotations

The chemical reactions and pathways resulting in the formation of a cyclic nucleotide, a nucleotide in which the phosphate group is in diester linkage to two positions on the sugar residue.

Identifier: GO:0009190
Synonyms: cyclic nucleotide anabolism; cyclic nucleotide biosynthesis; cyclic nucleotide formation; cyclic nucleotide synthesis
Parent terms: is a nucleotide biosynthetic process; is a cyclic nucleotide metabolic process
Child terms with annotated genes: cAMP biosynthetic process (1)
Aspect: biological process
Evidence codes: IEA electronic annotation

Genes annotated directly (1):
- CYR1 (adenylate cyclase): involved in, IEA
